Organism: Macaca mulatta
Source: Gene Ontology annotations
Aspect: cellular component
Evidence codes: IEA electronic annotation

Genes annotated directly (2):
- MICAL1 (microtubule associated monooxygenase, calponin and LIM domain containing 1): located in, IEA
- TNN (tenascin N): located in, IEA

GO term: hippocampal mossy fiber expansion
Synaptic expansion of hippocampal mossy fiber axon that makes contact with the thorny excrescences of hippocampal CA3 pyramidal cell dendrites.
Identifier: GO:1990026
Parent terms: is a terminal bouton; part of hippocampal mossy fiber
